decreased riboflavin binding
Schizosaccharomyces pombe, PomBase single-locus phenotype annotations

A molecular function phenotype in which occurrence of riboflavin binding by a gene product (usually a protein) in a mutant is decreased. The affected gene product may be encoded by the mutated gene, or by a different gene.

Identifier: FYPO:0002786
Synonyms: reduced riboflavin binding
Parent terms: is a abnormal riboflavin binding

Genes whose perturbation gives this phenotype (1):
- rib4 (6,7-dimethyl-8-ribityllumazine synthase): rib4-W27Y (amino_acid_mutation, Not assayed or wild type, Enzyme assay data) PMID:11856310; rib4-W27Y (amino_acid_mutation, Not assayed or wild type, Other) PMID:15265040
